small molecule transport: increased (calcium(2+))
Saccharomyces cerevisiae S288C, Saccharomyces Genome Database phenotype annotations

Parent terms: is a small molecule transport: increased

Genes whose perturbation gives this phenotype (3):
- PGM2 (phosphoglucomutase PGM2): null, classical genetics, YPGal (2%), Ca2+ uptake rate; 5 times faster PMID:10681519; null, classical genetics, YPGal (2%) PMID:15252028
- PMC1 (calcium-transporting ATPase PMC1): null, classical genetics, oleandrin (100ng/ml), unable to restore the basal cytosolic Ca2+ concentration after the oleandrin-dependent elevation PMID:32957533
- PMR1 (Ca(2+)/Mn(2+)-transporting P-type ATPase PMR1): null, classical genetics, YPGal (2%), Ca2+ uptake rate; 2-fold greater PMID:10681519
